# plasma membrane raft

Organism: Danio rerio
Source: Gene Ontology annotations
Aspect: cellular component
Evidence codes: ISS sequence or structural similarity

A membrane raft that is part of the plasma membrane.

Genes annotated directly (3):
- reck (reversion-inducing-cysteine-rich protein with kazal motifs): is active in, ISS
- trabd2a (TraB domain containing 2A): located in, ISS
- trabd2b (TraB domain containing 2B): located in, ISS

Further genes annotated to more specific terms (27):
- adra1aa (adrenoceptor alpha 1Aa)
- adra1ab (adrenoceptor alpha 1Ab)
- adra1ba (adrenoceptor alpha 1Ba)
- adra1d (adrenoceptor alpha 1D)
- adtrp
- asah2 (N-acylsphingosine amidohydrolase 2)
- cav1 (caveolin 1)
- cav4a (caveolin 4a)
- cavin1a (caveolae associated protein 1a)
- cavin2a (caveolae associated protein 2a)
- cavin2b (caveolae associated protein 2b)
- cavin4a (caveolae associated protein 4a)
- entpd1 (ectonucleoside triphosphate diphosphohydrolase 1)
- flot1a (flotillin 1a)
- flot2a (flotillin 2a)
- htr2aa (5-hydroxytryptamine receptor 2Aa)
- htr2ab (5-hydroxytryptamine receptor 2Ab)
- lipea (lipase E, hormone sensitive type a)
- lipeb (lipase E, hormone sensitive type b)
- pacsin2 (protein kinase C and casein kinase substrate in neurons 2)
- plpp1a (phospholipid phosphatase 1a)
- popdc1 (popeye domain cAMP effector 1)
- scarb1 (scavenger receptor class B, member 1)
- si:ch211-132f19.7 (si:ch211-132f19.7)
- si:dkey-206f10.1 (si:dkey-206f10.1)
- smpd2a (sphingomyelin phosphodiesterase 2a)
- smpd2b (sphingomyelin phosphodiesterase 2b)

Identifier: GO:0044853
Parent terms: is a membrane raft; is a plasma membrane region
Child terms with annotated genes: caveola (27)
